Organism: Homo sapiens
Source: KEA3, STRING library
Content: functional partners from STRING

Associated proteins (1313):
A1BG-AS1, ABCA4, ABCC6, ABI1, ABI2, ABI3, ACKR2, ACKR3, AGER, AGRN, AICDA, AIF1, AIM2, AKT1, AKT2, AKT3, ALB, ALG1, ALG11, ALG1L1P, ALG1L2, ALG2, ALOX15, ALOX5AP, AMH,
ANKHD1, ANKRD17, ANKRD42, ANKRD44, ANKRD54, APAF1, APC, APC2, APOA1, APOE, APP, APPL1, ARF1, ARF3, ARF4, ARF5, ARF6, ARHGAP32, ARHGAP35, ARHGAP5, ARHGEF28, ARHGEF7, ARL1, ARL10, ARL11,
ARL13B, ARL14, ARL15, ARL16, ARL17A, ARL17B, ARL3, ARL4A, ARL4C, ARL4D, ARL5A, ARL5B, ARL5C, ARL6, ARL8A, ARL8B, ARL9, ASCC2, ATAD2B, ATF3, ATG5, ATM, ATN1, ATR, ATXN2,
ATXN2L, AURKA, AURKB, AURKC, AXIN1, AXIN2, AZI2, B2M, BACE1, BARD1, BCL10, BCL2L1, BCL3, BCL6, BDNF, BFAR, BGN, BIRC2, BIRC3, BIRC6, BIRC7, BIRC8, BLK, BLNK, BMP10,
BMP15, BMP2, BMP3, BMP4, BMP5, BMP6, BMP7, BMP8A, BMP8B, BOLA2, BOLA2B, BPTF, BRD9, BTK, BTRC, BUB1B-PAK6, C3, C8A, C8B, CACTIN, CADM1, CAMK1, CAMK1D, CAMK1G, CAMK2A,
CAMK2D, CAMK2G, CAMK4, CAMLG, CAMP, CAP1, CAP2, CARD11, CARD19, CARD8, CARD9, CASK, CASKIN2, CASP1, CASP2, CASP3, CASP4, CASP5, CASP7, CASP8, CASP9, CAT, CBL, CBLB, CBLC,
CCDC174, CCL2, CCL20, CCL3, CCL4, CCL5, CCR2, CCR5, CCR7, CCR9, CD14, CD180, CD19, CD209, CD22, CD247, CD27, CD276, CD28, CD34, CD38, CD4, CD40, CD40LG, CD44,
CD59, CD69, CD79A, CD79B, CD80, CD81, CD83, CD86, CDC25C, CDC34, CDC42, CDK1, CDK10, CDK14, CDK15, CDK16, CDK17, CDK18, CDK2, CDK3, CDK4, CDK5, CDK6, CDK7, CDK9,
CDKL1, CDKL2, CDKL4, CDKN2A, CDV3, CEACAM1, CEBPA, CERS1, CETN1, CETN2, CETN3, CFL1, CFL2, CFLAR, CHEK1, CHEK2, CHKA, CHKB, CHRNA2, CHRNA3, CHRNA4, CHRNA6, CHRNB2, CHRNB4, CHUK,
CIITA, CISH, CLEC10A, CLEC19A, CLEC2B, CLEC3A, CLEC4C, CLEC4E, CLEC6A, CLEC7A, CLEC9A, CLIC1, CLIC2, CLIC3, CLIC4, CLIC5, CLIC6, CLIP4, CLK2, CNPY3, CNPY4, COL2A1, COX4I1, CPLANE2, CPM,
CR2, CRADD, CREB1, CREBBP, CRIP3, CRK, CRKL, CRP, CSF1, CSF2, CSF3, CSF3R, CSK, CSNK1D, CSNK2A1, CSNK2A2, CSNK2A3, CSNK2B, CTAG1A, CTAG1B, CTAG2, CTBP1, CTBP2, CTLA4, CTNNB1,
CTSG, CTSK, CUL1, CUL5, CXCL1, CXCL10, CXCL13, CXCL16, CXCL2, CXCL5, CXCL8, CXCL9, CXCR2, CXCR4, CYBB, CYC1, CYLD, CYTIP, DAPK2, DAPK3, DBI, DCD, DDX41, DDX55, DECR1,
DERL1, DERL2, DERL3, DHX58, DIRAS1, DIRAS2, DIRAS3, DLG5, DLL4, DMC1, DNAJC27, DNMT1, DOCK2, DOCK8, DOK1, DOK2, DOK3, DOK4, DOK5, DOK6, DOK7, DRAM1, DSTN, DTX3, DUSP1,
DUSP16, DUSP4, DUSP5, DVL1, DVL2, DVL3, DYRK1A, E2F1, ECSIT, EDAR, EDN1, EEA1, EFNA1, EFNA2, EFNA3, EFNA4, EFNA5, EFNB1, EFNB2, EFNB3, EFTUD2, EGFLAM, EIF1AX, EIF3A, EIF4B,
EIF4EBP1, EP300, ERAS, ERBIN, ERC1, ERLEC1, ERP29, ETF1, ETNK1, ETNK2, ETS2, EYA1, EYA3, EYA4, EYS, F2, F2RL1, F2RL2, FADD, FAF1, FAM174C, FAS, FBL, FBLL1, FCGR2B,
FGA, FGG, FGL2, FKBP10, FKBP11, FKBP14, FKBP15, FKBP1A, FKBP1B, FKBP1C, FKBP2, FKBP3, FKBP4, FKBP5, FKBP6, FKBP7, FKBP8, FKBP9, FLNA, FLNB, FLNC, FMN1, FMNL1, FN1, FNDC3A,
FOS, FOXO3, FOXP3, FPR1, FRAT1, FRAT2, FRMPD2, FRS2, FRS3, FSBP, FSTL1, FYB1, FYN, GADD45B, GAK, GAPDH, GATA2, GATA3, GDE1, GDF1, GDF10, GDF11, GDF15, GDF2, GDF3,
GDF5, GDF6, GDF7, GDF9, GEM, GOPC, GP1BA, GPATCH8, GPN2, GPT, GPT2, GRAP, GRAP2, GRAPL, GRB2, GRID2IP, GRIP1, GRIP2, GRK2, GSK3B, GSTO1, GSTO2, GUK1, GYS1, GYS2,
H1-1, H1-2, H1-3, H1-4, H1-5, H1-6, H3-7, HACE1, HCK, HDAC1, HELZ2, HGS, HMGB1, HRAS, HSF5, HSP90AA1, HSP90AB1, HSP90B1, HSPA1A, HSPA4, HSPB3, HSPBP1, HSPG2, HUNK, ICAM1,
IFI16, IFIH1, IFIT1, IFIT2, IFNA1, IFNA17, IFNA2, IFNA21, IFNAR1, IFNAR2, IFNB1, IFNG, IFNGR1, IFNGR2, IFNL1, IGDCC3, IGF1, IGF2, IGHV3-11, IGHV3-15, IGHV3-43D, IGHV4-38-2, IGLL5, IKBKB, IKBKE,
IKBKG, IL10, IL10RA, IL10RB, IL11, IL12RB1, IL13, IL15, IL16, IL17A, IL17B, IL17F, IL17RA, IL17RB, IL18, IL18R1, IL19, IL1A, IL1B, IL1R1, IL1R2, IL1RAP, IL1RAPL1, IL1RAPL2, IL1RN,
IL2, IL21, IL33, IL33R, IL36A, IL36B, IL36G, IL36R, IL36RN, IL37, IL38, IL3RA, IL4, IL5, IL6, IL6R, IL7, ILKAP, INHA, INHBA, INHBB, INHBC, INHBE, INPP5B, INPP5D,
INPP5E, INPP5J, INPP5K, INPPL1, INS, INS-IGF2, IRAK1, IRAK2, IRAK3, IRF1, IRF2, IRF3, IRF4, IRF5, IRF7, IRF8, IRF9, IRS1, IRS2, IRS4, ISG15, ISG20, ITCH, ITGAL, ITGAM,
ITGAX, ITPKA, ITPKB, ITPKC, ITSN1, ITSN2, JAK1, JAK3, JUN, KDM6A, KDM6B, KEL, KIAA1614, KIF11, KIF13A, KIF13B, KIF16B, KIF27, KIF3A, KIF3B, KIF3C, KIF5A, KIF5B, KIF5C, KIT,
KRAS, LBP, LCK, LCP1, LCP2, LEF1, LEFTY1, LEFTY2, LGR4, LGR5, LGR6, LIG4, LILRA4, LNX1, LNX2, LONRF2, LRGUK, LRIT1, LRIT3, LRRC1, LRRC7, LY86, LY96, LYL1, LYN,
LYST, MAGI3, MALT1, MAP2K1, MAP2K2, MAP2K3, MAP2K4, MAP2K5, MAP2K6, MAP2K7, MAP3K1, MAP3K15, MAP3K3, MAP3K5, MAP3K6, MAP3K7, MAP3K8, MAPK1, MAPK10, MAPK11, MAPK12, MAPK13, MAPK14, MAPK15, MAPK3,
MAPK4, MAPK6, MAPK7, MAPK8, MAPK9, MAPKAPK2, MAPKAPK3, MAPKAPK5, MASP1, MASP2, MAT1A, MAT2A, MAVS, MBL2, MBP, MCM9, MEFV, MELK, MIB1, MIB2, MKKS, MKNK2, MLEC, MMP9, MOK,
MON2, MOS, MPDZ, MPHOSPH8, MPO, MRAS, MRPL16, MRPL37, MSTN, MTOR, MTPN, MUC5AC, MUC5B, MX1, MYC, MYD88, MYLK4, MYO9A, MYO9B, MYSM1, NAA25, NAIP, NBR1, NCCRP1, NCF1,
NCF2, NCK1, NCK2, NCKAP1L, NCS1, NDUFAB1, NEDD8, NEK2, NEK3, NEK6, NEK7, NEURL1, NEURL1B, NF2, NFIB, NFKB1, NFKB2, NFKBIA, NFKBIB, NFKBID, NFKBIE, NFKBIZ, NGF, NGFR, NHERF1,
NHERF2, NHERF4, NIM1K, NLRC4, NLRC5, NLRP1, NLRP11, NLRP3, NLRP6, NLRP7, NLRX1, NME8, NMUR1, NMUR2, NOD1, NOD2, NODAL, NOS2, NOX4, NR0B2, NR2C2, NRAS, NRG3, NRP1, NTF3,
NTF4, NUAK1, NUAK2, NUDT12, NUMB, NUMBL, NUP214, OAS1, OCRL, OLR1, OS9, OTUD5, OTUD7B, OTULIN, OXSR1, P2RX7, PACSIN1, PACSIN2, PAG1, PAK1, PAK2, PAK3, PAK4, PAK5, PARD3,
PARD3B, PARD6A, PARD6B, PARD6G, PASK, PATJ, PDCD4, PDGFB, PDGFRB, PDIK1L, PDLIM2, PDP1, PDP2, PDPK1, PDZD11, PDZD2, PDZD7, PDZK1, PDZRN3, PDZRN4, PELI1, PELI2, PELI3, PGLYRP1, PGLYRP3,
PHF20, PHKG1, PHKG2, PHLPP2, PI3, PI4KA, PI4KB, PIDD1, PIGA, PIK3C3, PIK3CA, PIK3CB, PIK3CD, PIK3CG, PIM1, PIM2, PIM3, PKLR, PKM, PKMYT1, PLA2G4A, PLCB1, PLCB2, PLCB3, PLCB4,
PLCD1, PLCD3, PLCD4, PLCE1, PLCG1, PLCG2, PLCH1, PLCH2, PLCL1, PLCL2, PLCZ1, PLOD1, PLOD2, PLOD3, PNCK, PP2D1, PPEF1, PPEF2, PPM1A, PPM1B, PPM1D, PPM1E, PPM1F, PPM1G, PPM1K,
PPM1L, PPM1N, PPP1CA, PPP1CB, PPP1CC, PPP2CA, PPP2CB, PPP2R1A, PPP2R1B, PPP2R2A, PPP2R2B, PPP2R2C, PPP2R2D, PPP2R5A, PPP2R5B, PPP2R5C, PPP2R5D, PPP2R5E, PPP3CA, PPP3CB, PPP3CC, PPP3R1, PPP4C, PPP5C, PPP5D1P,
PPP6C, PPT1, PPTC7, PRKAA1, PRKAA2, PRKACA, PRKACB, PRKACG, PRKCD, PRKCE, PRKCQ, PRKDC, PRKX, PRRT2, PSKH1, PSKH2, PTEN, PTGER2, PTGS1, PTGS2, PTK2B, PTPN1, PTPN11, PTPN12, PTPN13,
PTPN14, PTPN18, PTPN2, PTPN20, PTPN21, PTPN22, PTPN23, PTPN3, PTPN4, PTPN5, PTPN6, PTPN7, PTPN9, PTPRA, PTPRB, PTPRC, PTPRD, PTPRE, PTPRF, PTPRG, PTPRH, PTPRJ, PTPRK, PTPRM, PTPRN,
PTPRN2, PTPRO, PTPRQ, PTPRR, PTPRS, PTPRT, PTPRU, PTPRZ1, PUS7L, PXN, PYCARD, RAB11A, RAB11B, RAB12, RAB14, RAB25, RAB2A, RAB2B, RAB39A, RAB39B, RAB42, RAB4A, RAB4B, RAB7A, RAB7B,
RABGEF1, RABL2A, RABL2B, RAC1, RAC2, RAC3, RACGAP1, RAD51, RAD51B, RAD51C, RAD51D, RALA, RALB, RAP1A, RAP1B, RAP2A, RAP2B, RAP2C, RAPGEF1, RAPGEF2, RASD1, RASD2, RASGRP1, RASGRP3, RASL10A,
RASL10B, RASL11A, RASL11B, RASL12, RBCK1, RBM15, RBM15B, REG1A, REG1B, REL, RELA, RELB, REM1, REM2, RERG, RERGL, RESP18, RFC4, RGS1, RGS10, RGS11, RGS12, RGS13, RGS14, RGS16,
RGS17, RGS18, RGS19, RGS2, RGS20, RGS21, RGS3, RGS4, RGS5, RGS6, RGS7, RGS8, RGS9, RHBDL3, RHEB, RHEBL1, RHOA, RHOB, RHOBTB1, RHOBTB2, RHOBTB3, RHOC, RHOD, RHOF, RHOG,
RHOH, RHOJ, RHOQ, RHOT1, RHOT2, RHOU, RHOV, RIGI, RIPK1, RIPK3, RIPK4, RIT1, RIT2, RNASEL, RND1, RND2, RND3, RNF138, RNF151, RNF31, RNF41, RORC, RPL10, RPL10L, RPS27A,
RPS6KA5, RPS6KB1, RPS6KB2, RPTOR, RRAD, RRAS, RRAS2, RSAD2, S100A12, SACM1L, SAMD5, SAMSN1, SARM1, SASH1, SASH3, SBK2, SCRIB, SDHB, SEC61B, SELE, SELL, SELP, SFN, SFTPC, SFTPD,
SGK1, SGK2, SGK3, SH2D1A, SH2D1B, SHANK1, SHANK2, SHARPIN, SHC1, SHC2, SHC3, SHC4, SIGIRR, SIL1, SIN3A, SIN3B, SKP1, SLC11A1, SLC11A2, SLC15A4, SLC35B2, SLF1, SMAD2, SMAD3, SMAD4,
SMAD6, SMARCC1, SMARCC2, SMDT1, SMG1, SMURF1, SMURF2, SNRPD2, SNX22, SOCS1, SOCS2, SOCS3, SOCS4, SOCS7, SOS2, SP1, SPG7, SPI1, SPP1, SQSTM1, SRC, SRF, STAT1, STAT2, STAT3,
STAT4, STAT5A, STAT5B, STAT6, STING1, STK11, STK16, STK17A, STK17B, STK24, STK25, STK26, STK3, STK32A, STK32B, STK32C, STK33, STK38, STK38L, STK39, STK4, STK40, STRN, STRN3, STRN4,
STX17, SUGT1, SVEP1, SYK, SYNJ1, SYNJ2, SYNJ2BP, TAB1, TAB2, TAB3, TAF7, TAF7L, TAMALIN, TANK, TAX1BP1, TBK1, TBKBP1, TBX21, TEN1-CDK3, TESC, TGFB1, TGFB2, TGFB3, TICAM1, TICAM2,
TIFA, TIRAP, TLR1, TLR10, TLR2, TLR3, TLR4, TLR5, TLR6, TLR7, TLR8, TLR9, TNF, TNFAIP3, TNFRSF13B, TNFRSF13C, TNFRSF17, TNFRSF1A, TNFRSF1B, TNFSF10, TNFSF13B, TNFSF9, TNIP1, TNIP2, TNIP3,
TNS1, TOLLIP, TONSL, TP53, TP53RK, TRADD, TRAF1, TRAF2, TRAF3, TRAF4, TRAF5, TRAF6, TRAF7, TRAP1, TRAT1, TREM2, TRIB1, TRIB2, TRIB3, TRIM21, TRIM23, TRIM25, TRIM38, TRIM39, TRIM58,
TRIM68, TRIM69, TRIM7, TRIP12, TROAP, TRPS1, TRRAP, TSC1, TSLP, TSSK1B, TSSK2, TSSK3, TSSK4, TSSK6, TWF2, TYROBP, UAP1, UAP1L1, UBD, UBE2A, UBE2B, UBE2C, UBE2D1, UBE2D2, UBE2D3,
UBE2D4, UBE2E1, UBE2E2, UBE2E3, UBE2F, UBE2G1, UBE2I, UBE2J1, UBE2K, UBE2L3, UBE2L6, UBE2N, UBE2O, UBE2R2, UBE2S, UBE2T, UBE2U, UBE2V1, UBE2W, UBE2Z, UBE3A, UCK1, UCK2, UGP2, ULK3,
UNC93B1, UPF1, USH1C, USP32, USP4, VAMP5, VARS1, VAV1, VAV2, VAV3, VCAM1, VEGFA, VPREB1, VPS16, VPS35, VSIG8, WAS, WASL, WDR64, WEE1, WHRN, XIAP, XRCC3, YWHAB, YWHAE,
YWHAG, YWHAH, YWHAQ, YWHAZ, ZAP70, ZBP1, ZCRB1, ZFYVE1, ZFYVE19, ZNF202, ZNF597, ZNF622, ZNFX1

Kinase: IRAK4 (interleukin 1 receptor associated kinase 4)
